Phenotype: Abnormal lacrimal duct morphology
Species: Homo sapiens
Database: Human Phenotype Ontology gene annotations
Description: An abnormality of the lacrimal duct, a duct that drain tears from the conjunctiva, via the lacrimal puncta, into the lacrimal sac.
Identifier: HP:0011481
Synonyms: Abnormality of the lacrimal canaliculus; Abnormality of the lacrimal duct
Parent terms: is a Abnormal nasolacrimal system morphology
Child terms with annotated genes: Lacrimal duct atresia (7); Nasolacrimal duct obstruction (46); Hypoplastic lacrimal duct (1); Lacrimal duct aplasia (11); Malformed lacrimal duct (3)

Genes with this phenotype in their diseases (11):
- EYA1 (EYA transcriptional coactivator and phosphatase 1): BOR syndrome (ORPHA:107, occasional)
- FGF10 (fibroblast growth factor 10): Lacrimoauriculodentodigital syndrome (ORPHA:2363, frequent)
- FGFR2 (fibroblast growth factor receptor 2): Lacrimoauriculodentodigital syndrome (ORPHA:2363, frequent)
- FGFR3 (fibroblast growth factor receptor 3): Lacrimoauriculodentodigital syndrome (ORPHA:2363, frequent)
- FOXL2 (forkhead box L2): Blepharophimosis-ptosis-epicanthus inversus syndrome plus (ORPHA:572333, frequent)
- POLR1B (RNA polymerase I subunit B): Treacher-Collins syndrome (ORPHA:861, occasional)
- POLR1C (RNA polymerase I and III subunit C): Treacher-Collins syndrome (ORPHA:861, occasional)
- POLR1D (RNA polymerase I and III subunit D): Treacher-Collins syndrome (ORPHA:861, occasional)
- SIX1 (SIX homeobox 1): BOR syndrome (ORPHA:107, occasional)
- SIX5 (SIX homeobox 5): BOR syndrome (ORPHA:107, occasional)
- TCOF1 (treacle ribosome biogenesis factor 1): Treacher-Collins syndrome (ORPHA:861, occasional)

Further genes annotated to more specific terms (48):
MEGF8, PTPN22, TGDS, TWIST1, PAX1, FEM1B, SF3B4, EP300, NDUFB11, IGSF3, HLA-DPA1, KDM6A, PIK3CD, HMX1, NOP10, SMC5, SMCHD1, KAT6A, MED12, GRIP1, KNSTRN, KMT2D, NHP2, SOX6, NIPBL,
PRTN3, FRAS1, FREM1, PAX3, CD151, TET3, SMC3, YY1, PRR12, TRRAP, HLA-DPB1, USB1, PPP1CB, KDM2B, FREM2, CACHD1, TFAP2A, CREBBP, SPRED2, CTLA4, TAF1, PTDSS1, TP63
